Organism: Homo sapiens
Source: Harmonizome dataset HMDB Metabolites of Enzymes
Set type: metabolite
Association: protein-metabolite associations by manual literature curation
Measurement: association by literature curation

Genes (34):
- SLC27A1 (solute carrier family 27 member 1)
- APOC3 (apolipoprotein C3)
- CPT2 (carnitine palmitoyltransferase 2)
- CES1 (carboxylesterase 1)
- LIPE (lipase E, hormone sensitive type)
- CEL (carboxyl ester lipase)
- CPT1A (carnitine palmitoyltransferase 1A)
- MOGAT3 (monoacylglycerol O-acyltransferase 3)
- LIPF (lipase F, gastric type)
- MTTP (microsomal triglyceride transfer protein)
- MGLL (monoglyceride lipase)
- PLB1 (phospholipase B1)
- APOA4 (apolipoprotein A4)
- APOB (apolipoprotein B)
- APOA5 (apolipoprotein A5)
- LIPG (lipase G, endothelial type)
- PNLIPRP1 (pancreatic lipase related protein 1)
- LIPC (lipase C, hepatic type)
- MOGAT2 (monoacylglycerol O-acyltransferase 2)
- CD36 (CD36 molecule (CD36 blood group))
- APOE (apolipoprotein E)
- PNLIP (pancreatic lipase)
- CPT1B (carnitine palmitoyltransferase 1B)
- PNPLA3 (patatin like domain 3, 1-acylglycerol-3-phosphate O-acyltransferase)
- PNLIPRP2 (pancreatic lipase related protein 2 (gene/pseudogene))
- DGAT2 (diacylglycerol O-acyltransferase 2)
- P4HB (prolyl 4-hydroxylase subunit beta)
- CETP (cholesteryl ester transfer protein)
- MOGAT1 (monoacylglycerol O-acyltransferase 1)
- DGAT1 (diacylglycerol O-acyltransferase 1)
- LIPA (lipase A, lysosomal acid type)
- APOA1 (apolipoprotein A1)
- PNPLA4 (patatin like domain 4, phospholipase and triacylglycerol lipase)
- LPL (lipoprotein lipase)

Set: TG(20:3(5Z,8Z,11Z)/20:2n6/20:3n6)
Link: http://www.hmdb.ca/metabolites/HMDB51181
